Gene list: PMC6995218-12864 2020 6525 MOESM3 ESM.xlsx-D2FAST48h Vs D4REFED48h 750 AR--Gene Symbol AR
Species: Homo sapiens
Database: Enrichr library Rummagene transcription factors
Study: PMC6995218
Set type: gene sets mined from supplementary tables of open-access papers
Resource: https://rummagene.com/

Genes (757):
AACS, AADAT, AARSD1, ABCB11, ABCB4, ABCG5, ABCG8, ACAA1, ACACB, ACAD11, ACADL, ACADS, ACAT2, ACBD7, ACLY, ACO1, ACOT12, ACOX1, ACSBG2, ACSL1, ACSS3, ACTR2, ACTR6, ADAT2, ADCY5,
ADH5, ADHFE1, ADIPOR2, ADORA2B, ADSL, AGPAT4, AGTRAP, AHRR, AIDA, AIF1L, AIMP2, AIP, AKR1A1, AKR1D1, AKR7A2, AKR7A3, AKR7L, ALAS1, ALDH18A1, ALDH7A1, AMD1, ANAPC16, ANGPTL3, ANGPTL4, ANKFY1,
ANKH, ANKLE2, ANKRD22, ANTKMT, ANXA13, ANXA2, ANXA2P2, ANXA7, AP3S1, AP3S2, APMAP, ARB2A, ARF1, ARHGAP22, ARPC2, ARRDC2, ASCC1, ASF1A, ASPSCR1, ATF3, ATIC, ATP5PB, ATP6V1B2, ATP6V1E1, ATP6V1G1,
AZIN1, B4GALT4, BAK1, BATF3, BBOX1, BCAP29, BCL2L1, BCL2L14, BLMH, BLNK, BLZF1, BNIP3, BPNT1, BRINP1, BSG, BST1, BTBD1, BTF3, BTG1, BUB3, BZW1, BZW2, C1S, C8B, CAPZA1,
CARHSP1, CASP7, CAST, CBR1, CCDC167, CCDC28A, CCDC82, CCN1, CCNB2, CCND1, CCNG2, CCT4, CCT5, CCT6A, CCT8, CD151, CD82, CDC42EP3, CDCA3, CDK1, CDKN3, CDR2, CDV3, CENPV, CEPT1,
CHRM2, CIDEA, CINP, CISH, CLDN1, CLIC4, CLPX, CLYBL, CMPK1, CNN3, CNNM1, CNTN3, COA7, COLGALT2, COMMD1, COMMD10, COMT, COPB2, COPE, COPG1, COPS3, COPS5, COQ10B, COQ3, COQ9,
COX4I1, COX5A, CRHR2, CRK, CRNKL1, CRTAP, CRY1, CTH, CTNNB1, CTSA, CTSL, CTSV, CUTC, CXXC5, CYB5A, CYP2D6, CYP2D7, CYP3A43, CYP3A5, CYP4A11, CYP4A22, CYP51A1, DAD1, DCAKD, DCDC2,
DCLK1, DDO, DDT, DDTL, DDX21, DECR1, DHCR24, DHCR7, DHRS7, DIO2, DLAT, DMAC2L, DNAJA4, DNAJC12, DNAJC16, DPP4, DPYD, DTD2, DTX4, DUSP14, DYNC1LI1, DYNLT1, ECHS1, ECI2, EDF1,
EFHC1, EGFR, EHBP1, EHHADH, EIF1, EIF2A, EIF2S2, EIF3D, EIF4A3, EIF4E, EIF4EBP1, EIF5B, ELAVL1, ELL, ELOVL1, ELOVL5, ELOVL6, ENO2, ENOPH1, EPAS1, EPCAM, EPHB2, EREG, ERG28, ETF1,
EXOG, F11, F2, F9, FABP2, FABP7, FADS2, FAH, FAM20A, FAM20C, FAM89A, FAXC, FBH1, FBXO48, FBXO9, FDX1, FERMT2, FICD, FKBP5, FKBP7, FLI1, FOXK1, FST, FTCD, FTH1,
GALNT16, GATAD1, GATD1, GATM, GBA2, GC, GCDH, GCNT2, GCNT7, GDI2, GEMIN6, GFI1B, GFUS, GGACT, GJA1, GLIPR2, GLT8D1, GMPPB, GNB1, GNG10, GNPDA2, GOLGA3, GOLT1B, GPI, GPN3,
GPRC5C, GRAMD1B, GSTA1, GSTA2, GSTA3, GSTA5, GSTP1, GSTZ1, GTF3A, GUK1, HAAO, HACD1, HADH, HADHB, HAL, HAO2, HARBI1, HBZ, HDDC2, HEXD, HIBADH, HIBCH, HINT1, HIPK2, HKDC1,
HMGCL, HMGCR, HMGCS1, HMGN3, HMOX2, HNRNPA2B1, HRAS, HSCB, HSD11B2, HSD17B7, HSPA5, HYI, HYKK, IARS1, IDH3A, IDH3B, IDO2, IFT80, IGDCC3, IGFBP1, IGFBP2, IGFBP7, IL1R1, IL1RAP, ILRUN,
IMPA1, INSIG1, INTS13, IP6K2, IPO9, IQCJ-SCHIP1, IRF8, ISCA2, ITFG1, ITM2B, JPT1, JUN, KAT2B, KBTBD2, KDELR2, KDM3A, KIAA0319L, KMO, KPNA2, KRT222, KXD1, KYNU, LAMP1, LDB1, LDHA,
LDHB, LDHD, LGALS1, LGALS2, LGALSL, LGMN, LIPG, LOXL4, LPCAT3, LPIN2, LPL, LRRC28, LRRC31, LRRC59, LRRD1, LSS, LYN, LYPLA2, LYSET, LYSMD3, MAP2, MAP2K2, MAPK6, MAPK9, MAPKAPK2,
MASP2, MATCAP1, MBL2, MBP, MCEE, MDH1, ME1, METAP2, METTL23, MFSD12, MFSD2A, MGAM, MGLL, MGST1, MGST3, MIMS1, MKLN1, MMD, MMS19, MOCOS, MOGAT1, MPC1, MPC2, MPP1, MRPL38,
MRPL48, MRPS35, MRPS5, MSMO1, MST1, MST1L, MTHFD1, MTRFR, MTTP, MYO1B, MYO1C, NAV2, NCALD, NCBP2, NCBP2L, NDFIP2, NDRG1, NDUFA11, NDUFB10, NDUFB5, NDUFB6, NDUFC2, NDUFC2-KCTD14, NDUFS3, NEFH,
NEU2, NEU4, NFE2L2, NFS1, NFU1, NHS, NIPSNAP1, NIPSNAP2, NMT2, NQO1, NR0B1, NR3C1, NRG4, NRSN1, NSA2, NSD3, NSDHL, NT5DC2, NUB1, NUBP1, NUBP2, NUBPL, NUDT21, NUP43, NUP50,
NUS1, NUTF2, OAZ1, ODC1, ODR4, OMA1, OR8D4, OXNAD1, OXSR1, P4HB, P4HTM, PACS2, PAFAH1B1, PAH, PALB2, PALMD, PANK3, PAPSS2, PAQR5, PCCB, PCK1, PCMTD1, PCYOX1, PDCD2L, PDCD4,
PDE3B, PDK3, PDSS1, PECR, PEMT, PEX11G, PGGT1B, PGK1, PGM1, PGPEP1L, PGRMC1, PHF11, PHF6, PHYHD1, PID1, PIGB, PITPNB, PITPNC1, PKIG, PKP2, PLG, PLIN2, PLSCR1, PLXNA4, PNRC2,
POLB, POLD3, POLR2F, POMK, POP4, POPDC3, PPA1, PPFIBP1, PPM1A, PPP1CB, PPP2CA, PPP2R2C, PRDX6, PRELID3A, PRKAA1, PRKAR1B, PROC, PROK2, PROZ, PRPS2, PSMA1, PSMA3, PSMA5, PSMA6, PSMA7,
PSMB2, PSMB4, PSMC1, PSMC3, PSMC6, PSMD12, PSMD14, PSMD6, PSMD7, PSME3, PSMG2, PSTPIP1, PTDSS1, PTGES3L-AARSD1, PTP4A2, PTPN12, PUDP, PUM3, PUS3, PXDC1, PXMP4, RAB11A, RAB1A, RAB20, RAB23,
RAB28, RAB5A, RAB6A, RAB6C, RAB6D, RABGAP1L, RAN, RASL10B, RASSF2, RBM33, RBM45, RBX1, RDH12, REEP5, REPS2, RER1, RETSAT, REXO2, RHAG, RHEB, RHOA, RHOB, RHOC, RHPN2, RHPN2P1,
RIMOC1, RIOK3, RIPOR1, RNASEL, RNF123, RNF4, RNF8, RP2, RPL22L1, RPL38, RPS6KA1, RRM2, RSU1, RWDD1, RWDD2B, RXRG, S100Z, SAR1B, SCCPDH, SCD, SDC2, SEC23A, SELENOI, SELENOS, SEPTIN11,
SEPTIN8, SERPINC1, SF3A1, SFTPA1, SFTPA2, SGK1, SGTA, SH3KBP1, SHOC2, SIKE1, SIL1, SIRT3, SIRT5, SKIC8, SKP1, SLC16A10, SLC16A2, SLC16A5, SLC1A6, SLC22A23, SLC25A25, SLC25A29, SLC25A3, SLC25A4, SLC2A14,
SLC2A3, SLC30A2, SLC35H1, SLC41A3, SLC47A1, SLC47A2, SLC6A6, SLC71A1, SLC7A3, SLC9A7, SMARCB1, SMIM20, SNRPB2, SNRPN, SNURF, SOAT1, SOCS6, SOD2, SPINK5, SPRY1, SPSB3, SRGAP3, SRI, SRM, SRP14,
SRSF5, SSPN, STEAP2, STEAP3, STOM, SYPL1, TACR3, TADA2A, TAPT1, TARS1, TBC1D7, TBCA, TBPL1, TC2N, TCEANC, TCEANC2, TCP11L2, TDG, TEN1, TENT5A, TFB1M, TFG, THAP4, THYN1, TIMCC,
TK1, TLCD1, TLNRD1, TLR5, TM2D2, TM4SF4, TMC5, TMC7, TMEM120A, TMEM121, TMEM234, TMEM53, TMPRSS12, TNFSF10, TNIP1, TOR1B, TPM1, TPPP2, TPST2, TRAM1, TRAPPC4, TRIP13, TRNT1, TSEN15, TSHZ3,
TSPAN8, TSPAN9, TSPO, TTC36, TTR, UBE2D3, UBE2J1, UBE2J2, UBE2K, UBE3D, UBXN4, UFM1, UGP2, UGT2A3, UHMK1, UPK3A, UPP2, UQCC1, USP10, USP14, UTP23, VAV2, VDAC2, VKORC1L1, VMP1,
VSIG10, VSNL1, VWF, WAPL, WBP4, WDR12, WSCD2, WWC2, WWOX, XPR1, YARS1, YIPF5, YPEL1, YPEL5, YWHAE, ZBTB25, ZC3H14, ZDHHC13, ZFYVE9, ZHX1, ZNF410, ZNF593, ZNF609, ZNF706, ZNG1A,
ZNG1B, ZNG1C, ZNG1E, ZNG1F, ZSWIM7, ZWILCH, ZYG11B
